# ribosomal small subunit binding

Organism: Danio rerio
Source: Gene Ontology annotations
Aspect: molecular function
Evidence codes: IBA biological aspect of ancestor; ISS sequence or structural similarity

Binding to a small ribosomal subunit.

Genes annotated directly (2):
- denr (density regulated re-initiation and release factor): enables, IBA
- eral1 (Era like 12S mitochondrial rRNA chaperone 1): enables, ISS; IBA

Identifier: GO:0043024
Parent terms: is a ribosome binding
